Organism: Homo sapiens
Source: GenCC gene-disease validity submissions

Genes (2):
- ENPP1 (ectonucleotide pyrophosphatase/phosphodiesterase 1): supportive (autosomal dominant, Orphanet) PMID:25392903
- ABCC6 (ATP binding cassette subfamily C member 6): supportive (autosomal dominant, Orphanet) PMID:22209248 PMID:25392903

Disease: arterial calcification of infancy
Identifier: MONDO:0018870
